Organism: Gallus gallus
Source: Gene Ontology annotations
Aspect: biological process
Evidence codes: IEA electronic annotation

Genes annotated directly (1):
- DCUN1D3: involved in, IEA

GO term: negative regulation of protein neddylation
Any process that stops, prevents or reduces the frequency, rate or extent of protein neddylation.
Identifier: GO:2000435
Synonyms: negative regulation of RUB1-protein conjugation
Parent terms: is a negative regulation of protein modification by small protein conjugation or removal; is a regulation of protein neddylation
Regulates: negatively regulates protein neddylation
